# regulation protein catabolic process at postsynapse

Organism: Rattus norvegicus
Source: Gene Ontology annotations
Aspect: biological process
Evidence codes: IDA direct assay; IEA electronic annotation; IEP expression pattern; IMP mutant phenotype; ISO sequence orthology

Any process that modulates the frequency, rate or extent of the chemical reactions and pathways resulting in the breakdown of a protein at the postsynapse.

Genes annotated directly (12):
- Klhl17 (kelch-like family member 17): involved in, IDA (occurs in glutamatergic synapse; occurs in hippocampal formation) PMID:17062563; IMP (occurs in glutamatergic synapse; occurs in hippocampal formation) PMID:17062563
- Nedd4 (NEDD4 E3 ubiquitin protein ligase): involved in, IDA (occurs in glutamatergic synapse; occurs in hippocampal formation) PMID:21148011; IEP (occurs in glutamatergic synapse; occurs in hippocampal formation) PMID:21148011; IMP (occurs in glutamatergic synapse; occurs in hippocampal formation) PMID:21148011
- Ube2n (ubiquitin-conjugating enzyme E2N): involved in, IDA (occurs in glutamatergic synapse; occurs in hippocampal formation) PMID:28973854; IEP (occurs in glutamatergic synapse; occurs in hippocampal formation) PMID:28973854; IMP (occurs in glutamatergic synapse; occurs in hippocampal formation) PMID:28973854
- Plk2 (polo-like kinase 2): involved in, IDA PMID:14576440; IEP PMID:14576440; IMP PMID:14576440
- Cul3 (cullin 3): involved in, IEA; ISO
- Vhl (von Hippel-Lindau tumor suppressor): involved in, IEA; ISO
- Cyld (CYLD lysine 63 deubiquitinase): involved in, IDA (occurs in glutamatergic synapse; occurs in hippocampal formation) PMID:28973854; IEP (occurs in glutamatergic synapse; occurs in hippocampal formation) PMID:28973854; IMP (occurs in glutamatergic synapse; occurs in hippocampal formation) PMID:28973854
- Traf6 (TNF receptor associated factor 6): involved in, IDA (occurs in glutamatergic synapse; occurs in hippocampal formation) PMID:28973854; IEP (occurs in glutamatergic synapse; occurs in hippocampal formation) PMID:28973854; IMP (occurs in glutamatergic synapse; occurs in hippocampal formation) PMID:28973854
- Ube2v1l1 (ubiquitin conjugating enzyme E2 V1 like 1): involved in, IDA (occurs in glutamatergic synapse; occurs in hippocampal formation) PMID:28973854; IEP (occurs in glutamatergic synapse; occurs in hippocampal formation) PMID:28973854; IMP (occurs in glutamatergic synapse; occurs in hippocampal formation) PMID:28973854
- Trim3 (tripartite motif-containing 3): involved in, IDA (occurs in glutamatergic synapse; occurs in hippocampal formation) PMID:20352094; IEP (occurs in glutamatergic synapse; occurs in hippocampal formation) PMID:20352094; IMP (occurs in glutamatergic synapse; occurs in hippocampal formation) PMID:20352094
- Ube2v1 (ubiquitin conjugating enzyme E2 V1): involved in, IDA (occurs in glutamatergic synapse; occurs in hippocampal formation) PMID:28973854; IEP (occurs in glutamatergic synapse; occurs in hippocampal formation) PMID:28973854; IMP (occurs in glutamatergic synapse; occurs in hippocampal formation) PMID:28973854
- Mib2 (MIB E3 ubiquitin protein ligase 2): involved in, IDA (occurs in glutamatergic synapse; occurs in hippocampal formation) PMID:17962190

Genes annotated directly: involved in, ISO (4):
Egln1, Cblb, Nedd4l, Pin1

Identifier: GO:0140252
Parent terms: is a regulation protein catabolic process at synapse
